syndactyly
Rattus norvegicus, Rat Genome Database disease ontology annotations

A synostosis that results in the fusion of two or more digits.

Identifier: DOID:11193
Synonyms: polysyndactyly; symphalangism; symphalangy; syndactylia; syndactylias; webbing of digits
Parent terms: is a synostosis; is a Congenital Limb Deformities
Child terms with annotated genes: brachydactyly-syndactyly syndrome (1); tarsal-carpal coalition syndrome (1); popliteal pterygium syndrome (3); Timothy syndrome (1); synpolydactyly (6); sclerosteosis (2); oculodentodigital dysplasia (2); cleft lip-palate-ectodermal dysplasia syndrome (1); periventricular nodular heterotopia 7 (1); orofacial cleft 7 (1); LADD syndrome (3); Fraser syndrome (18); Cenani-Lenz syndactyly syndrome (1); congenital heart defects, hamartomas of tongue, and polysyndactyly (1); syndactyly type 8 (1); syndactyly type 1 (2); syndactyly type 3 (1); syndactyly type 4 (2); syndactyly type 5 (2); syndactyly-telecanthus-anogenital and renal malformations syndrome (1); Filippi syndrome (1); acrocephalosyndactylia (8); Ectodermal Dysplasia-Syndactyly Syndrome (1); Autosomal Recessive Syndrome of Syndactyly, Undescended Testes and Central Nervous System Defects (1); Stapes Ankylosis with Broad Thumbs and Toes (1); Mesoaxial Synostotic Syndactyly with Phalangeal Reduction (1); Winter Shortland Temple Syndrome (1)
Evidence codes: ISO sequence orthology

Genes annotated directly (39):
- Aff2 (ALF transcription elongation factor 2): ISO from ClinVar PMID:25741868
- Aggf1 (angiogenic factor with G patch and FHA domains 1): ISO from ClinVar PMID:25741868
- Ago4 (argonaute RISC component 4): ISO from ClinVar PMID:25741868
- Armc9 (armadillo repeat containing 9): ISO from ClinVar PMID:17576681
- Cdh20 (cadherin 20): ISO from ClinVar PMID:25741868
- Celsr2 (cadherin, EGF LAG seven-pass G-type receptor 2): ISO from ClinVar PMID:27894351
- Chd7 (chromodomain helicase DNA binding protein 7): ISO from ClinVar PMID:16763960
- Cibar1 (CBY1 interacting BAR domain containing 1): ISO from CTD PMID:30395363
- Crebbp (CREB binding lysine acetyltransferase): ISO from ClinVar PMID:25741868
- Dll3 (delta like canonical Notch ligand 3): ISO from ClinVar PMID:15717203
- Dync2h1 (dynein cytoplasmic 2 heavy chain 1): ISO from ClinVar PMID:24183451
- Eri1 (exoribonuclease 1): ISO from ClinVar PMID:25741868
- Fbn2 (fibrillin 2): ISO PMID:11285249
- Fgd1 (FYVE, RhoGEF and PH domain containing 1): ISO from ClinVar PMID:25741868
- Fgfr2 (fibroblast growth factor receptor 2): ISO from ClinVar PMID:10067911
- Fzd4 (frizzled class receptor 4): ISO from CTD PMID:17103440
- Gdf5 (growth differentiation factor 5): ISO PMID:18984342
- Gli3 (GLI family zinc finger 3): ISO PMID:25267529; ISO from ClinVar PMID:25741868
- Grin2b (glutamate ionotropic receptor NMDA type subunit 2B): ISO from ClinVar PMID:25741868
- Hmga2 (high mobility group AT-hook 2): ISO from ClinVar PMID:25741868
- Hoxd13 (homeo box D13): ISO from CTD; ISO from ClinVar PMID:22233338
- Irf6 (interferon regulatory factor 6): ISO PMID:12219090
- Jag2 (jagged canonical Notch ligand 2): ISO from CTD PMID:9531541
- L1cam (L1 cell adhesion molecule): ISO from ClinVar PMID:10797421
- Lrp2 (LDL receptor related protein 2): ISO from ClinVar PMID:25741868
- Lrp4 (LDL receptor related protein 4): ISO from CTD PMID:16207730
- Ltbp1 (latent transforming growth factor beta binding protein 1): ISO from ClinVar PMID:25741868
- Man1b1 (mannosidase, alpha, class 1B, member 1): ISO from ClinVar PMID:28940310
- Med13l (mediator complex subunit 13L): ISO from ClinVar PMID:25741868
- Nedd4l (NEDD4 like E3 ubiquitin protein ligase): ISO from CTD PMID:27694961
- Ofd1 (Ofd1 centriole and centriolar satellite protein): ISO from ClinVar PMID:25741868
- Phf6 (PHD finger protein 6): ISO from ClinVar PMID:12415272
- Phip (PHIP subunit of CUL4-Ring ligase complex): ISO from ClinVar PMID:25741868
- Plaa (phospholipase A2, activating protein): ISO from ClinVar PMID:16199547
- Rab19 (RAB19, member RAS oncogene family): ISO from ClinVar PMID:25741868
- Rab23 (RAB23, member RAS oncogene family): ISO from ClinVar PMID:25741868
- Sall1 (spalt-like transcription factor 1): ISO from ClinVar PMID:28492532
- Tlk2 (tousled-like kinase 2): ISO from ClinVar PMID:25741868
- Tp63 (tumor protein p63): ISO from ClinVar PMID:10535733

Genes annotated directly: ISO from ClinVar (10):
Actb, Arid1a, Col1a2, Ep300, Kmt2c, Naa15, Smc1a, Tbx1, Trio, Trip12

Further genes annotated to more specific terms (48):
Adamts14 Aipl1 Bag2 Bclaf1 Bhlha9 Borcs6 Cacna1c Ccnq Chst11 Chuk Ckap2l Col11a2 Evx2 Fbln1 Fgf10 Fgf16 Fgfr1 Fgfr3 Fras1 Frem1 Frem2 Frem2<fpl> Gja1 Gnb5 Grip1
Hoxd12 Ift70b Ihh Lmbr1 Lsm10 Med23 Megf8 Mpc1 Myo18b Nectin1 Nectin4 Nhej1 Nog Odad1 Ripk4 Shh Smo Sost Tlcd3a Twist1 Wdpcp Wdr81 Zxda
